# magnesium ion transport from cytosol to endoplasmic reticulum

Organism: Homo sapiens
Source: Gene Ontology annotations
Aspect: biological process
Evidence codes: IBA biological aspect of ancestor; IEA electronic annotation; IMP mutant phenotype

The directed movement of magnesium ion from cytosol to endoplasmic reticulum.

Genes annotated directly (1):
- TMEM94 (transmembrane protein 94): involved in, IMP PMID:38513662; IBA; IEA

Identifier: GO:0160176
Parent terms: is a cytosol to endoplasmic reticulum transport; is a magnesium ion transmembrane transport
